Gene set: PMC9710780-pone.0278155.s001.xlsx-Up-reg DEG-L4
Species: Homo sapiens
Database: Enrichr library Rummagene signatures
Study: PMC9710780
Set type: gene sets mined from supplementary tables of open-access papers
Resource: https://rummagene.com/

Labelled up (70):
ADAMTS19, ADAMTS3, ADGRV1, ANKMY2, ARHGAP32, ATP2B4, BNIP3L, CBLN2, CCND3, CEP126, CERS6, CLU, CNKSR2, CNTN1, COG5, CXXC4, DHFR, DHFR2, DNM3, DOCK4, DPYD, EEF1A2, ELK1, FGF14, FXR1,
GAB1, GDAP1, GPC5, GPM6A, GRID2, GRIP1, GRM1, HIBCH, HP1BP3, HPRT1, HSPB1, IL1RAPL1, INO80D, LMO3, LRRTM4, MAP1A, MAPK10, MIB1, MKLN1, MPDZ, MPHOSPH8, PCBP3, PDGFC, PDS5B, PDZRN4,
PLXDC2, PRKAR2B, PRUNE2, PTGES3, PTPRK, RGS6, RHBDL3, RIT2, SDK1, SERPINI1, SFMBT2, SLC26A3, SLCO3A1, TCF4, TLE4, TRHDE, TSPAN5, UBB, WIPF3, ZNF706
